Organism: Mus musculus
Source: TransmiR v3, ChIP-seq

Level 1: binding at a predicted promoter (133):
mmu-mir-101c, mmu-mir-106b, mmu-mir-107, mmu-mir-1191b, mmu-mir-12178, mmu-mir-12180, mmu-mir-12184, mmu-mir-12185, mmu-mir-12186, mmu-mir-12187, mmu-mir-12188, mmu-mir-12191, mmu-mir-12193, mmu-mir-12196, mmu-mir-12197, mmu-mir-12201, mmu-mir-12202, mmu-mir-12203, mmu-mir-130a, mmu-mir-138-2, mmu-mir-139, mmu-mir-151, mmu-mir-1843a, mmu-mir-1898, mmu-mir-1900,
mmu-mir-1902, mmu-mir-192, mmu-mir-1932, mmu-mir-1933, mmu-mir-194-2, mmu-mir-1945, mmu-mir-1946b, mmu-mir-1948, mmu-mir-1956, mmu-mir-1958, mmu-mir-1967, mmu-mir-1968, mmu-mir-1970b, mmu-mir-1970c, mmu-mir-203b, mmu-mir-204, mmu-mir-207, mmu-mir-211, mmu-mir-2139, mmu-mir-219a-1, mmu-mir-21c, mmu-mir-25, mmu-mir-26b, mmu-mir-3058, mmu-mir-3073a,
mmu-mir-3073b, mmu-mir-3075, mmu-mir-3083b, mmu-mir-3086, mmu-mir-3089, mmu-mir-3091, mmu-mir-32, mmu-mir-331, mmu-mir-3473c, mmu-mir-350, mmu-mir-3968, mmu-mir-484, mmu-mir-486a, mmu-mir-497b, mmu-mir-5112, mmu-mir-5119, mmu-mir-5123, mmu-mir-5124a, mmu-mir-5135, mmu-mir-5136, mmu-mir-5615-1, mmu-mir-5615-2, mmu-mir-5620, mmu-mir-5621, mmu-mir-5624,
mmu-mir-5627, mmu-mir-574, mmu-mir-6236, mmu-mir-6338, mmu-mir-6344, mmu-mir-6353, mmu-mir-6374, mmu-mir-688, mmu-mir-6899, mmu-mir-6918, mmu-mir-6925, mmu-mir-6927, mmu-mir-6934, mmu-mir-6940, mmu-mir-6963, mmu-mir-6970, mmu-mir-6971, mmu-mir-6982, mmu-mir-6995, mmu-mir-7000, mmu-mir-7011, mmu-mir-7012, mmu-mir-7017, mmu-mir-7022, mmu-mir-7034,
mmu-mir-7046, mmu-mir-7053, mmu-mir-7054, mmu-mir-7060, mmu-mir-7070, mmu-mir-7072, mmu-mir-7074, mmu-mir-7077, mmu-mir-7078, mmu-mir-7079, mmu-mir-7085, mmu-mir-7087, mmu-mir-7118, mmu-mir-7212, mmu-mir-7220, mmu-mir-7227, mmu-mir-7240, mmu-mir-7655, mmu-mir-7658, mmu-mir-7663, mmu-mir-7664, mmu-mir-7666, mmu-mir-7671, mmu-mir-7677, mmu-mir-7687,
mmu-mir-802, mmu-mir-8099-1, mmu-mir-8102, mmu-mir-8112, mmu-mir-8114, mmu-mir-8115, mmu-mir-8120, mmu-mir-93

Level 2: binding at a promoter supported by high-throughput data (243):
mmu-let-7c-1, mmu-mir-6942, mmu-mir-7059, mmu-mir-1949, mmu-mir-3076, mmu-mir-7036b, mmu-mir-6907, mmu-mir-19b-1, mmu-mir-320, mmu-mir-7051, mmu-mir-7006, mmu-mir-19a, mmu-mir-15a, mmu-mir-3084-1, mmu-mir-3077, mmu-mir-8098, mmu-mir-6948, mmu-mir-7219, mmu-mir-707, mmu-mir-664, mmu-mir-7042, mmu-mir-103-1, mmu-mir-1a-1, mmu-mir-6418, mmu-mir-1947,
mmu-mir-24-1, mmu-mir-6947, mmu-mir-7652, mmu-mir-7237, mmu-mir-7a-1, mmu-mir-7082, mmu-mir-7009, mmu-mir-6904, mmu-mir-8106, mmu-mir-568, mmu-mir-30e, mmu-mir-704, mmu-mir-6979, mmu-mir-22, mmu-mir-6936, mmu-mir-7670, mmu-mir-5113, mmu-mir-3473d, mmu-mir-6901, mmu-mir-345, mmu-mir-5121, mmu-mir-7048, mmu-mir-1892, mmu-mir-1927, mmu-mir-7116,
mmu-mir-1291, mmu-mir-687, mmu-mir-128-1, mmu-mir-3569, mmu-mir-6993, mmu-mir-6933, mmu-mir-761, mmu-mir-99a, mmu-mir-148a, mmu-mir-7068, mmu-mir-3108, mmu-mir-7024, mmu-mir-7020, mmu-mir-5128, mmu-mir-693, mmu-mir-6769b, mmu-mir-7032, mmu-mir-6968, mmu-mir-6371, mmu-mir-6908, mmu-mir-1190, mmu-let-7a-1, mmu-mir-30d, mmu-mir-1957a, mmu-mir-7064,
mmu-mir-3057, mmu-let-7g, mmu-mir-6541, mmu-mir-6992, mmu-mir-5618, mmu-mir-7069, mmu-mir-29c, mmu-mir-877, mmu-mir-8107, mmu-mir-6986, mmu-mir-7061, mmu-mir-6964, mmu-mir-6911, mmu-mir-219c, mmu-mir-17, mmu-mir-6897, mmu-mir-7650, mmu-mir-28a, mmu-mir-9769, mmu-mir-203, mmu-mir-2861, mmu-mir-1929, mmu-let-7d, mmu-mir-186, mmu-mir-133a-2,
mmu-let-7i, mmu-mir-6978, mmu-mir-7013, mmu-mir-8097, mmu-mir-7081, mmu-mir-3960, mmu-mir-6900, mmu-let-7f-2, mmu-mir-3572, mmu-mir-5101, mmu-mir-7019, mmu-mir-30c-1, mmu-mir-7238, mmu-mir-7073, mmu-mir-16-1, mmu-mir-1981, mmu-mir-1191a, mmu-mir-7041, mmu-mir-6922, mmu-mir-1249, mmu-mir-26a-2, mmu-mir-3535, mmu-mir-6539, mmu-mir-148b, mmu-mir-6951,
mmu-mir-7678, mmu-mir-8094, mmu-mir-3101, mmu-mir-340, mmu-mir-3113, mmu-mir-872, mmu-mir-339, mmu-mir-6917, mmu-mir-3084-2, mmu-mir-33, mmu-mir-6962, mmu-mir-6972, mmu-mir-6967-2, mmu-mir-92a-1, mmu-mir-7115, mmu-mir-6977, mmu-mir-193a, mmu-mir-103-2, mmu-mir-7661, mmu-mir-6931, mmu-mir-29b-2, mmu-mir-3060, mmu-mir-324, mmu-mir-1931, mmu-mir-7089,
mmu-mir-6956, mmu-mir-6920, mmu-mir-3473e, mmu-mir-98, mmu-mir-3094, mmu-mir-7092, mmu-mir-6955, mmu-mir-3473g, mmu-mir-6910, mmu-mir-6916, mmu-mir-702, mmu-mir-1942, mmu-mir-6913, mmu-mir-3098, mmu-mir-686, mmu-mir-6391, mmu-mir-5125, mmu-mir-125b-2, mmu-mir-101b, mmu-mir-6994, mmu-mir-1982, mmu-mir-8093, mmu-mir-3082, mmu-mir-7052, mmu-mir-6400,
mmu-mir-6937, mmu-mir-7653, mmu-mir-6997, mmu-mir-7057, mmu-mir-1950, mmu-mir-1893, mmu-mir-455, mmu-mir-23b, mmu-mir-1938, mmu-mir-7651, mmu-mir-6967-1, mmu-mir-6958, mmu-mir-677, mmu-mir-301a, mmu-mir-7088, mmu-mir-7015, mmu-mir-6990, mmu-mir-7065, mmu-mir-1894, mmu-mir-5619, mmu-mir-1960, mmu-mir-7038, mmu-mir-7026, mmu-mir-7669, mmu-mir-6935,
mmu-mir-6953, mmu-mir-692-1, mmu-mir-1903, mmu-mir-7071, mmu-mir-1192, mmu-mir-18a, mmu-mir-27b, mmu-mir-546, mmu-mir-6909, mmu-mir-7008, mmu-mir-3061, mmu-mir-6912, mmu-mir-6975, mmu-mir-6407, mmu-mir-7001, mmu-mir-7090, mmu-mir-378a, mmu-mir-20a, mmu-mir-5133, mmu-let-7f-1, mmu-mir-3064, mmu-mir-6930, mmu-mir-6946, mmu-mir-101a, mmu-mir-1943,
mmu-mir-491, mmu-mir-709, mmu-mir-7117, mmu-mir-7031, mmu-mir-719, mmu-mir-3067, mmu-mir-3069, mmu-mir-6921, mmu-mir-6943, mmu-mir-7675, mmu-mir-5623, mmu-mir-7021, mmu-mir-7682, mmu-mir-7657, mmu-mir-6988, mmu-mir-6960, mmu-mir-8101, mmu-mir-5046

Transcription factor: Clock (clock circadian regulator)
